# cardiac muscle myosin thick filament assembly

Organism: Danio rerio
Source: FishEnrichr library Phenotype GeneRIF Predicted zscore
Set type: genes predicted for the term from their co-expression with genes already linked to it

Genes (83):
zeb1b, myh10, rpl5a, rapsn, gpib, mylpfa, rock2a, gja2, chrnd, ppp2r3a, lrrc39, cav3, col18a1a, frem3, hoxd4a, tnnt3a, isl2a, rnf207b, tnni2a.4, tnnt2c, stac3, col4a5, atp1a2a, unc45b, znf503,
vdac2, egfl6, flncb, hoxc9a, msrb3, mef2ca, neurog1, styxl2, popdc2, slit3, macf1a, gatm, col11a2, smyd1a, itgb1a, tnnt2a, efemp2a, trim63a, cmlc1, gamt, ryr1a, hspb7, arxa, smyd1b, mylk3,
nppa, pdlim7, ngs, actn3a, plod1a, jam3b, rpl22, smad1, smyhc1, cdh2, hsp90aa1.1, meis1b, ascl1b, col4a6, tmod4, actc2, dtnba, fras1, myo18aa, cxcl12b, sgca, pou3f2b, mybpc2b, ptch2, myo18ab,
cav1, fgfr2, myo1cb, myhz2, mdka, mybpc1, hspb11, nme2b.2
